Organism: Mus musculus
Source: Enrichr library MGI Mammalian Phenotype 2017
Set type: genes associated with a phenotype

Genes (22):
- Adrb2 (adrenergic receptor, beta 2)
- Atoh7 (atonal bHLH transcription factor 7)
- Barhl2 (BarH like homeobox 2)
- Bcar3 (breast cancer anti-estrogen resistance 3)
- E2f1 (E2F transcription factor 1)
- Fasl (Fas ligand)
- Gucy1a1 (guanylate cyclase 1, soluble, alpha 1)
- Ntrk2 (neurotrophic tyrosine kinase, receptor, type 2)
- Opa1 (OPA1, mitochondrial dynamin like GTPase)
- Opa3 (optic atrophy 3)
- Otx2 (orthodenticle homeobox 2)
- Pax2 (paired box 2)
- Pdgfrb (platelet derived growth factor receptor, beta polypeptide)
- Pomgnt1 (protein O-linked mannose beta 1,2-N-acetylglucosaminyltransferase)
- Pou4f2 (POU domain, class 4, transcription factor 2)
- Pxdn (peroxidasin)
- Serpinf1 (serine (or cysteine) peptidase inhibitor, clade F, member 1)
- Slc1a1 (solute carrier family 1 (neuronal/epithelial high affinity glutamate transporter, system Xag), member 1)
- Slc1a3 (solute carrier family 1 (glial high affinity glutamate transporter), member 3)
- Smoc1 (SPARC related modular calcium binding 1)
- Sod1 (superoxide dismutase 1, soluble)
- Trim2 (tripartite motif-containing 2)

Set: MP:0006309 decreased retinal ganglion cell number
